Transcription factor: THRB (thyroid hormone receptor beta)
Species: Homo sapiens
Database: ChEA3 tissue library, cervix
Content: genes co-expressed with the factor in samples of this tissue

Co-expressed genes (300):
CEBPZOS RP11-288C17.1 BTN3A2 PPARG SLC41A2 RAB12 RP11-154D6.2 GPR83 FAM124A PPARA RP5-994D16.11 RHD MIGA1 SHOX U2AF1L4 GPALPP1 RND1 HEPACAM GPLD1 RP11-451G4.2 DAW1 FOXB1 ATP8A2 RSRC1 CELF4
SLC60A2P1 SRGAP2B NIFKP4 SLC15A1 RBFOX3 GPM6B PIGX AFMID ZNF688 CNDP1 BTBD7P1 DPP6 AC000367.1 HMGN1P14 BROX MS4A10 ANKS4B NOVA1 CEP41 PIP5K1B RP11-349N19.2 MIR9-1HG FKBP9P1 ZNF397 DCLRE1C
RP3-455E7.1 TTC39C PDE11A ZSWIM1 LYPD4 KCNMB4 RP4-569D19.5 SCRG1 CNKSR2 CABYR LIN52 SLC25A48 MIX23 ZNF333 AC083899.1 GPATCH2 CELF5 RP11-354K4.1 EFR3B PPIAL4G SLC30A7 NEUROD1 FOXP2 C9orf78 SLC26A4
ELAVL3 PARD6B BAG4 ZNF284 PPIL6 FAM76A BCL10 SLC29A4 KBTBD7 CACNA1A ZNF280B TCEANC CD3G AC004386.4 FGF8 CNR2 CRB1 ZNF483 GCM1 GPR35 RPS3AP46 ZCCHC4 MYO3B GBP1P1 RP11-628J14.1
AC006509.7 KLHDC1 SERAC1 KLLN GON4L MORN3 ABC7-42418200C9.1 AICDA CRPPA PLAG1 ADRB1 RP1-34L19.1 RPS2P45 NEK5 FAM110D KB-1980E6.2 CACNA1E PTGIR AC013470.6 ZBTB20 AMER3 USF1 CACNA1D STAG2 AC008686.1
ZNF285 ADAM5 OR5A1 RP11-374I15.1 RP11-463J7.3 DOK2 DPF3 ITPRIPL1 LRRC4C DPPA4 PSG2 ZNF66 LLNLF-187D8.1 ZNF610 TLCD2 SPATA4 RP5-928E24.4 RP11-325O24.5 GRIA4 OR8B7P SCUBE1 TRIM72 ENPP1 LRRC37A SLC18A1
SNX27 RP11-503N18.5 RP11-93O17.2 MED15P9 PPM1N MMACHC CCNC HTATSF1P1 CDKL1 ANKS1B ZNF570 KIN HNF1B RBM43 AC074141.3 EMX2 PCDH9 RND2 SYT14 AC002310.17 UBTFL11 PAX5 SLC36A3 MARVELD3 TBR1
RP11-359P18.7 GNPTAB POU2F3 IPO8P1 AC091493.1 CTD-2062F14.2 RP11-266L9.1 ELOVL6 ZSCAN4 ALG14 OPRK1 FAM234B IL1RAPL1 STRIP2 SYCP3 FGD5P1 MIXL1 OR4G3P NANOG LMO3 IL12RB1 MTND4LP17 CTD-2356P16.6 ZNF414 SIX3
RABEPKP1 RP5-1168A5.1 SNX18P27 RPL22P11 CCNDBP1 EMCN RP11-820K3.2 RP11-350G24.2 SPMIP5 USP27X CPEB1 RIPPLY3 HMGN1P16 ZNF546 ICA1L ZNF286B MARVELD2 RSPH10B2 MYADML RP11-217O12.1 HIF3A ATP5MC2P4 GAPDHP68 LRRC19 RAD54L2
RP11-1021N1.1 OR2A2 DNAJB5P1 BCLAF1P2 OR10W1 RP11-788M5.3 RP11-638L3.4 ZNF578 CT45A9 GDPGP1 KRT18P36 HABP2 CT45A8 TNFRSF13C RNF5P1 ARL2BPP5 TRIM67 FBXL17 COX6B1P7 PAK5 SLC35G5 TIPE1 SLC22A2 KRTAP12-4 PYY3
RP1-202I21.3 COMP BOD1P2 BSPH1 CTD-2355J17.2 CTD-2535P7.2 FTLP4 MTCO2P23 MTND1P29 OR4A12P OR4A16 OR4C46 OR4X7P OR52E4 OR5BM1P OR5D3 OR5H2 OR5H5P RBPJP5 RBPJP7 RP11-164O23.5 RP11-213N20.1 RP11-359P14.3 RP11-359P18.5 RP11-453D21.1
RP11-496B10.1 RP11-5P18.3 RP11-603B13.1 RP11-812D23.1 RP11-90K18.1 TRAJ58 TTTY25P HMGB3P24 ATP5MFP3 CTD-2269E23.4 FMO11P RP11-703P11.1 AC005086.2 RP11-813B8.1 CSF2RA ME2 AC009969.1 AC015818.6 RP11-304C16.2 RP11-359P18.2 RP11-421H10.2 RP11-515C16.7 RP11-636N17.1 RP11-793L10.1 RP5-1052M9.1
